RBL2
Homo sapiens, miEAA, TransmiR Transcription factors precursor

microRNAs (42):
hsa-mir-10396a, hsa-mir-106b, hsa-mir-1178, hsa-mir-15a, hsa-mir-15b, hsa-mir-16-1, hsa-mir-16-2, hsa-mir-188, hsa-mir-25, hsa-mir-301a, hsa-mir-30a, hsa-mir-3122, hsa-mir-3143, hsa-mir-3153, hsa-mir-3185, hsa-mir-32, hsa-mir-3648-2, hsa-mir-3688-2, hsa-mir-3921, hsa-mir-3939, hsa-mir-4258, hsa-mir-454, hsa-mir-4671, hsa-mir-508, hsa-mir-532,
hsa-mir-548d-1, hsa-mir-5582, hsa-mir-5583-2, hsa-mir-5695, hsa-mir-588, hsa-mir-597, hsa-mir-611, hsa-mir-636, hsa-mir-663a, hsa-mir-6783, hsa-mir-6825, hsa-mir-7976, hsa-mir-8083, hsa-mir-8089, hsa-mir-924, hsa-mir-93, hsa-mir-942
